Organism: Homo sapiens
Source: Enrichr library Rummagene signatures
Set type: gene sets mined from supplementary tables of open-access papers
Resource: https://rummagene.com/

Labelled up (48):
- ADCY1 (adenylate cyclase 1)
- ADRA2C (adrenoceptor alpha 2C)
- APOD (apolipoprotein D)
- ASPN (asporin)
- CD68 (CD68 molecule)
- CERS6 (ceramide synthase 6)
- CRISPLD2 (cysteine rich secretory protein LCCL domain containing 2)
- CRYAB (crystallin alpha B)
- DKK1 (dickkopf Wnt signaling pathway inhibitor 1)
- ELMO1 (engulfment and cell motility 1)
- ENPP1 (ectonucleotide pyrophosphatase/phosphodiesterase 1)
- FBXO32 (F-box protein 32)
- FKBP5 (FKBP prolyl isomerase 5)
- GLUL (glutamate-ammonia ligase)
- GPRC5B (G protein-coupled receptor class C group 5 member B)
- GPX3 (glutathione peroxidase 3)
- GRIA1 (glutamate ionotropic receptor AMPA type subunit 1)
- IGFBP1 (insulin like growth factor binding protein 1)
- IMPA2 (inositol monophosphatase 2)
- IRS2 (insulin receptor substrate 2)
- LCP1 (lymphocyte cytosolic protein 1)
- LPAR1 (lysophosphatidic acid receptor 1)
- LPL (lipoprotein lipase)
- MAOB (monoamine oxidase B)
- MAP3K4 (mitogen-activated protein kinase kinase kinase 4)
- MEDAG (mesenteric estrogen dependent adipogenesis)
- MOB3B (MOB kinase activator 3B)
- MYOCD (myocardin)
- NLGN4X (neuroligin 4 X-linked)
- NLGN4Y (neuroligin 4 Y-linked)
- OSGIN2 (oxidative stress induced growth inhibitor family member 2)
- PAPPA (pappalysin 1)
- PWWP3B (PWWP domain containing 3B)
- RETREG1 (reticulophagy regulator 1)
- RORB (RAR related orphan receptor B)
- SLC40A1 (solute carrier family 40 member 1)
- SLC7A8 (solute carrier family 7 member 8)
- SNCA (synuclein alpha)
- SOD2 (superoxide dismutase 2)
- SORBS1 (sorbin and SH3 domain containing 1)
- SPSB1 (splA/ryanodine receptor domain and SOCS box containing 1)
- ST6GALNAC2 (ST6 N-acetylgalactosaminide alpha-2,6-sialyltransferase 2)
- STMN2 (stathmin 2)
- TGFB2 (transforming growth factor beta 2)
- THBD (thrombomodulin)
- THSD7A (thrombospondin type 1 domain containing 7A)
- TMEM37 (transmembrane protein 37)
- ZBTB16 (zinc finger and BTB domain containing 16)

Set: PMC7299312-pgen.1008601.s013.xlsx-UP P4 NUP Endo I Endo IV-Unnamed 1
Study: PMC7299312
